ZNF678 human tf ARCHS4 coexpression
Homo sapiens, Enrichr library ARCHS4 TFs Coexp

Set type: genes whose expression correlates most with the named gene across public RNA-seq samples
Resource: http://amp.pharm.mssm.edu/archs4

Genes (299):
ABI2, AC090945.1, ACVR2B, ADGRV1, ALX1, ANGEL2, APC, APELA, ARL5B, ARMCX3, ATF2, ATRX, ATXN10, BBS7, BDP1, BMS1P1, BRWD1, BTF3L4, CADM1, CALM2, CAND1, CASP8AP2, CBX5, CCDC138, CCNG1,
CCNJ, CCNT2, CCSER1, CCT2, CD24, CECR2, CELF1, CEP170, CEP78, CREB1, CSMD3, CTDSPL2, CTPS2, CXADR, CXXC4, DCAF16, DCP2, DDHD1, DIAPH2, DNAH14, DNAJC10, DOP1A, DPPA4, DYNAP, EFCAB7,
EIF1AX, EIF1B, EIF4E, ELMOD2, ERVMER34-1, ESCO1, EXOC5, FAT3, FAUP2, FBXO21, FCF1P5, FGF13, FNBP1L, FSD1L, FSIP2, FUBP1, FUT9, FZD3, G2E3, G3BP2, GABRB3, GCC2, GEMIN2, GGNBP1, GINS1,
GPALPP1, GPBP1, GPR19, GSTA4, GULP1, GXYLT1, HACD3, HAUS6P3, HDAC2, HELLS, HLTF, HSDL1, HSPA13, HSPE1, ICE2, ID4, IFT81, IGF2BP1, IGF2BP3, INTU, JADE1, KATNBL1, KBTBD6, KDM5B, KDM6A,
KLHL23, KLHL7, KNTC1, KRABD5, LCORL, LIN28A, LIN7C, LINC02210, LRP6, LRRN1, LRRTM2, MAD2L1, MAPK10, MBD5, MCM8, MIB1, MICU2, MLLT11, MMS22L, MOB4, MORF4L2, MRPL42, MSH6, MTCYBP16, MTERF1,
MTMR7, MTND4P9, MYEF2, MZT1, N4BP2, N4BP2L2, NAE1, NANOG, NBEAP1, NDUFAF7, NHLRC2, NLGN4X, NOVA1, NREP, NUCKS1, NUDT10, NUDT21, PAICS, PAWR, PAXBP1, PCDHA10, PCDHB2, PFN2, PHF6, PHIP,
PIK3C2A, PKN2, POLR3D, POMK, POU2F1, POU3F4, PPAT, PPIP5K2, PPP1R12BP1, PRDM14, PRPF40A, PSIP1, PTAR1, PTBP2, PTCH1, PTPN4, PUS7L, PYGO1, QSER1, RAD54B, RANBP17, RBM12, RBM12B, RBM41, RCN2,
RFX3, RIF1, RIMKLB, RNF138, RNF180, RO60, ROBO1, RP1-290F12.3, RP11-144O23.8, RP11-167N4.4, RP11-17M15.2, RP11-337C18.4, RP11-395M19.1, RP11-456J20.1, RP11-589M4.4, RP11-598P20.3, RP11-673D15.7, RP11-849F2.7, RP13-228J13.6, RPAP2, RSPRY1, RUFY2, SACS, SATB2, SC5D,
SCAI, SEMA6A, SETP20, SHPRH, SINHCAF, SLC16A1, SLC35B4, SLC35D4, SLC39A10, SMARCA5, SMARCAD1, SMC3, SRP9, SRSF12, SRSF3, SRSF6, STOX2, STXBP4, SUMO2, SUV39H2, TAOK1, TBCK, TDG, TERF1, TET1,
TEX9, THOC1, TIGD1, TMEM106B, TMEM108, TMEM170A, TMEM184C, TMEM33, TMEM35A, TNKS, TNPO1, TPRKBP1, TRIM71, TRMT11, TRMT112P3, TRMT61B, TRMT9B, TTC3, TUB, TUBB2B, UBA2, UBE2V2, UBXN7, UFSP2, UGGT2,
USF1P1, USP37, USP44, VASH2, VTA1, WDHD1, WDR48, WDR75, WRN, WSB1, XRCC2, XRCC4, YWHAQ, ZDHHC15, ZDHHC17, ZFP42, ZFP82, ZGRF1, ZKSCAN2, ZNF100, ZNF121, ZNF195, ZNF207, ZNF24, ZNF253,
ZNF254, ZNF260, ZNF292, ZNF322, ZNF391, ZNF43, ZNF460, ZNF483, ZNF519, ZNF532, ZNF589, ZNF626, ZNF644, ZNF700, ZNF711, ZNF714, ZNF737, ZNF770, ZNF813, ZNF826P, ZNF883, ZNF91, ZUP1, ZZZ3
